regulation of protein deubiquitination
Gallus gallus, Gene Ontology annotations

Any process that modulates the frequency, rate or extent of protein deubiquitination. Protein deubiquitination is the removal of one or more ubiquitin groups from a protein.

Identifier: GO:0090085
Parent terms: is a regulation of protein modification by small protein conjugation or removal
Regulates: regulates protein deubiquitination
Child terms with annotated genes: negative regulation of protein deubiquitination (1); positive regulation of protein deubiquitination (4); regulation of protein K63-linked deubiquitination (1); regulation of protein K48-linked deubiquitination (2)
Aspect: biological process
Evidence codes: IEA electronic annotation

Genes annotated directly (1):
- ITCH (itchy E3 ubiquitin protein ligase): involved in, IEA

Further genes annotated to more specific terms (6):
TNIP1, TANK, ZC3H12A, OTUD4, PARK7, GLTSCR2
